# PMC7911310 F1

Organism: Homo sapiens
Source: Enrichr library PFOCR Pathways 2023
Set type: genes read from a pathway figure of a published paper
Resource: https://pfocr.wikipathways.org/

Genes (10):
CBS AMD1 AMD1P2 SMS-PS AHCY SRM GNMT BHMT SMS MAT2A

Study: PMC7911310
